CARM1
Homo sapiens, miEAA, NPInter mature

microRNAs (76):
- hsa-miR-595
- hsa-miR-665
- hsa-miR-182-3p
- hsa-miR-525-3p
- hsa-miR-4308
- hsa-miR-149-3p
- hsa-miR-494-3p
- hsa-miR-363-3p
- hsa-miR-181d-5p
- hsa-miR-184
- hsa-miR-196a-3p
- hsa-miR-378b
- hsa-miR-181a-3p
- hsa-miR-514b-3p
- hsa-miR-4319
- hsa-miR-378c
- hsa-miR-497-3p
- hsa-miR-130b-3p
- hsa-miR-939-5p
- hsa-miR-16-1-3p
- hsa-miR-378a-3p
- hsa-miR-3179
- hsa-miR-424-3p
- hsa-miR-493-3p
- hsa-miR-98-5p
- hsa-miR-542-3p
- hsa-miR-4261
- hsa-miR-4300
- hsa-miR-181b-5p
- hsa-miR-4262
- hsa-miR-670-3p
- hsa-miR-920
- hsa-miR-510-5p
- hsa-miR-4465
- hsa-miR-26b-3p
- hsa-miR-194-3p
- hsa-miR-4297
- hsa-miR-3199
- hsa-miR-362-3p
- hsa-miR-1297
- hsa-miR-3161
- hsa-miR-195-3p
- hsa-miR-422a
- hsa-miR-125a-3p
- hsa-miR-324-3p
- hsa-miR-193b-3p
- hsa-miR-766-3p
- hsa-miR-1909-3p
- hsa-miR-200b-3p
- hsa-miR-1288-3p
- hsa-miR-15a-3p
- hsa-miR-27a-3p
- hsa-miR-200c-3p
- hsa-miR-181c-3p
- hsa-miR-143-3p
- hsa-miR-187-3p
- hsa-miR-1294
- hsa-miR-3136-5p
- hsa-miR-30e-3p
- hsa-miR-3166
- hsa-miR-26a-2-3p
- hsa-miR-3154
- hsa-miR-9-3p
- hsa-miR-429
- hsa-miR-500b-5p
- hsa-miR-30a-3p
- hsa-miR-6838-5p
- hsa-miR-15b-3p
- hsa-miR-3169
- hsa-miR-3139
- hsa-miR-511-5p
- hsa-miR-1913
- hsa-miR-629-3p
- hsa-miR-125b-1-3p
- hsa-miR-3148
- hsa-miR-608
